Gene list: Fasudil hydrochloride BOSS
Species: Homo sapiens
Database: Enrichr library DSigDB
Set type: genes related to a drug: targets, kinase assay hits, perturbation signatures and literature links
Resource: http://tanlab.ucdenver.edu/DSigDB/DSigDBv1.0/

Genes (39):
- ABCA1 (ATP binding cassette subfamily A member 1)
- ACKR5 (atypical chemokine receptor 5)
- AGT (angiotensinogen)
- ATAD5 (ATPase family AAA domain containing 5)
- AURKB (aurora kinase B)
- BCL2 (BCL2 apoptosis regulator)
- CASP3 (caspase 3)
- CCN2 (cellular communication network factor 2)
- CDT1 (chromatin licensing and DNA replication factor 1)
- CFTR (CF transmembrane conductance regulator)
- CYP19A1 (cytochrome P450 family 19 subfamily A member 1)
- DIANPH
- EDN1 (endothelin 1)
- ESR1 (estrogen receptor 1)
- HTT (huntingtin)
- ICAM1 (intercellular adhesion molecule 1)
- IL10 (interleukin 10)
- IL6 (interleukin 6)
- IRF6 (interferon regulatory factor 6)
- KDM4A (lysine demethylase 4A)
- LDHA (lactate dehydrogenase A)
- MDM2 (MDM2 proto-oncogene)
- MDM4 (MDM4 regulator of p53)
- MMP2 (matrix metallopeptidase 2)
- MMP9 (matrix metallopeptidase 9)
- MPO (myeloperoxidase)
- PPP1R12A (protein phosphatase 1 regulatory subunit 12A)
- PRKACA (protein kinase cAMP-activated catalytic subunit alpha)
- PRKD1 (protein kinase D1)
- RAB1B (RAB1B, member RAS oncogene family)
- RHO (rhodopsin)
- RHOD (ras homolog family member D)
- RNASEH2A (ribonuclease H2 subunit A)
- ROCK1 (Rho associated coiled-coil containing protein kinase 1)
- ROCK2 (Rho associated coiled-coil containing protein kinase 2)
- SMAD2 (SMAD family member 2)
- STK33 (serine/threonine kinase 33)
- TNF (tumor necrosis factor)
- VEGFA (vascular endothelial growth factor A)
